Disease: coloboma of optic nerve
Species: Drosophila melanogaster
Database: Alliance of Genome Resources disease annotations
Identifier: DOID:11975
Synonyms: COLOBOMA OF OPTIC DISC; Congenital coloboma of the optic nerve; Morning glory syndrome; Optic nerve coloboma
Parent terms: is a coloboma; is a visual pathway disease
Evidence codes: IEA electronic annotation

Associated genes (1):
- toy (twin of eyeless): implicated via orthology, IEA based on PAX6 (Hsa)
